Regulator (lncRNA or gene): HDAC3 (histone deacetylase 3)
Species: Homo sapiens
Database: LncTarD

Negatively regulated targets (1):
- LOC101928316: Gastric cancer, transcriptional regulation, cell viability(+);cell invasion(+);cell migration(+);PI3K/AKT/mTOR signaling pathway(+);chemosensitivity(-); PMID 34427099
